# Ganglioside GT3 (d18:1/20:0)

Organism: Homo sapiens
Source: Harmonizome dataset HMDB Metabolites of Enzymes
Set type: metabolite
Association: protein-metabolite associations by manual literature curation
Measurement: association by literature curation

Genes (39):
CD1D, PIGN, PIGL, CD1C, GM2A, PIGW, PIGA, PIGH, PIGX, PIGB, PLEKHA8P1, PIGZ, PIGT, GBGT1, GLTPD2, PIGS, PIGP, PIGU, CD1E, GPAA1, PIGG, PIGK, NPC2, CD1A, LBP,
GBA2, PIGF, PIGO, PLEKHA8, B3GALT5, PIGQ, PIGC, CD1B, PIGM, PIGV, B3GNT5, GLTP, CPTP, PIGY

Link: http://www.hmdb.ca/metabolites/HMDB12073
